Transcription factor: FOXL1 (forkhead box L1)
Species: Homo sapiens
Database: ChEA3 tissue library, innate immunity
Content: genes co-expressed with the factor in samples of this tissue

Co-expressed genes (300):
FOXC2, BNC1, CCN1, TEK, TAGLN, VEGFC, NKX2-5, BDKRB1, SOD3, HSPB8, NPPB, NNMT, GDF2, TBX2, DLC1, HOXC8, FRMD6, ITGA2, DSC3, PITX2, HAPLN1, CTHRC1, TBX3, HMGA2, KDELR3,
JPH2, HOXB9, CREB3L1, PAPPA, NRK, TFPI2, EVA1A, PEAR1, NID2, SSTR1, CPZ, KRT8, GPX8, HAND1, ADGRL4, TRABD2B, LAYN, SERPINE1, TYRP1, KRT18, MYOCD, IL33, PXDN, RP11-64D22.5, KRT7,
NPNT, KISS1, PARVA, ACTC1, HAND2, ACTA2, MXRA8, PHLDB2, CD248, ARSI, F2RL2, CAVIN1, FBLIM1, HOXD10, SYDE1, LUM, LRRN4, GATA4, FDCSP, EFEMP2, MFGE8, CT62, PDGFRB, ADAMTS12, GATA6,
GKN1, COL15A1, LOX, GPR87, ITGA1, SLC22A3, CCN4, AC037482.2, SERPINH1, AC074290.1, FST, TCIM, CHSY3, CNN1, TMEM200A, TULP3P1, MARK2P10, RP11-502M1.1, OR10Z1, RP11-56P9.6, RP11-378N18.1, SLC17A1, IL11, ELL2P3, SMCP,
TNP1, KRT19, KRT19P6, RP11-234P3.4, AC090954.5, VDAC1P13, RP11-489M13.2, LARP1BP1, NCBP2L, RP11-560A7.1, THSD1, PPATP2, AP000860.2, DSTNP4, MYCT1, LURAP1L, OR51E1, HMGN1P17, RP11-876F14.2, MTND4P5, FGF5, TSPAN8, RP11-278J20.2, RP11-490P13.2, DSP,
BOD1P1, THY1, CLMP, MTND6P20, THAP12P6, ADAMTS19, ADAM21P1, AC004231.7, RP1-281E18.1, IGLC4, SLCO2A1, RP11-160K17.1, OR5M9, C1R, RP11-1058G23.1, RP11-32B5.2, USP17L20, BMPER, OR7E43P, RBMY1A1, VASN, OR8K4P, PGLYRP3, PDGFRA, RP11-68E19.1,
RP11-331O9.2, OR13C9, CTD-2183H9.7, RP11-432M8.15, RPL37P25, NGF, MAGEA2B, RSPO3, RPL7AP69, CTB-14A14.1, CDH11, RPS29P24, DEFB108E, CTC-327F10.1, OR2B4P, GDF6, AP006294.2, RPL21P12, ABT1P1, USP17L18, FOXD1, HOXD9, CCDC80, AADACP1, MTND1P4,
SNRPGP20, LRRC3C, OR52E2, CTD-3057O21.1, KRT18P66, RP11-844G16.1, RAC1P8, MTCO3P18, KDR, XXYAC-YM21GA2.1, PCOLCE, SNRPGP1, RP11-545J16.1, AC000362.1, PSG11, MTND6P25, ANO2, MTND1P31, AJUBA, CCN2, RPS19P6, MTCYBP4, RP11-51L5.4, ACTG2, AC008173.1,
GNG11, IGFBP7, RP11-483E23.5, PCDHGA2, AC006133.3, HOXC6, RP4-640E24.1, NMBR, COL16A1, CPA4, OR1L6, AC069157.1, MYL9, SCARF2, BGN, ARSFP1, CYB5AP5, OR5V1, LMCD1, OR10Y1P, KRTAP13-5P, RBMY1E, MIX23P2, C1S, OR5M7P,
RP11-397K18.1, TGFB1I1, MUC7, EGFLAM, KNOP1P2, PHB1P14, MTCO3P28, PRSS35, OR5AL2P, OR4C15, HSPG2, PAMR1, FKBP10, FBN2, DDR2, ADIPOR1P1, RP11-1166P10.6, RP1-20N18.4, LAMC2, PRR20C, OR2W1, RP1-223D17.1, RP11-20I6.1, RP11-48L13.1, ADAMTS9,
RP11-500M10.1, SH2D4A, SOX17, MAGEA2, MFAP2, SVEP1, RP11-192B18.1, ITIH2, PTHLH, GPR176, WNT6, LRIG3, UBD, COL18A1, ARSJ, PRRX1, RP11-170L9.1, LOXL1, SERPINE3, OR2B3, DCN, OR5H5P, RP13-279N23.2, FMOD, CFH,
PTGFR, IL32, RP11-50O21.1, SLC9C1, PAX9, ABCG8, RP11-253M7.3, ACTR3BP6, ADGRG6, FBN1, HSPB6, RPS4XP12, CTD-2356P16.6, AADAC, ANKRD1, MTCO1P9, DKK1, RP11-332P22.2, GPC6, MYRF, MSRB3, OR5F2P, IGF2, RP13-359K18.1, CNGA2
